Organism: Homo sapiens
Source: ChEA3 tissue library, innate immunity
Content: genes co-expressed with the factor in samples of this tissue

Co-expressed genes (300):
RP11-432M8.18 MTND5P5 SHLD2P2 SRMP2 RP11-480N24.4 HMGB1P16 HMGB1P7 RP11-1060J15.3 RP11-142L1.3 RP11-151H2.3 FAM90A18 FAM90A19 EEF1DP6 FAM90A9 OR11H12 CCDC187 FAM90A16 OR2AO1P CTD-2643K12.1 CH17-60O17.7 PCGF7P RPL36AP13 RPS3AP41 RP11-1084A12.1 RP11-677M14.6
MROH2B RP11-236P24.1 RPL32P26 NMD3P1 RPS6P7 XBP1P1 RP11-73E6.2 RNF43 NME9 OR11H13P ANKFN1 DAO IGKV1-9 MBD3L3 RPS6P16 RP11-383F6.1 RP11-50E11.2 AC003006.7 DBIL5P2 RP11-834C11.7 TEX12 OTP RP11-347J14.4 RP11-766H1.1 FTLP15
MATN1 ST13P5 UCP3 RP11-175P19.2 RP11-95J11.1 OBSCN-AS1 XRCC6P2 CFAP65 RPS26P56 DND1P1 TRAV29DV5 OR2A7 LYG2 ZSCAN21 SOSTDC1 RP11-472B18.1 RP5-1009N12.1 TULP1 RPSAP18 NFX1 PIGFP2 STRIP1 RP13-585F24.1 FAM50B RP11-767N6.2
ANAPC4 KCNJ12 EIF3EP2 DPH7 DPPA3 AGAP10P HERPUD2 SLC23A3 RP3-340H11.2 MYO18B H3C6 CTD-2542C24.2 RPS11P6 OR11A1 ESAM PPP1R14D RPL17P33 SYCE2 FAM90A24 RP11-464D20.2 PRORSD1P ART3 ZRSR2P1 PCDH9 IGHV3-30
GFRAL TREML2 ZNF559 SPPL2B GDF5 SYPL2 CEP164P1 THAP12P9 CKLF-CMTM1 ZNF780B RP11-253E3.1 EMBP1 RP11-10L12.2 PABPC1P11 VN1R2 BANK1 RP11-564A8.4 FAM238B AC007969.5 PRR23C POU6F2 RP11-209M4.1 SMIM22 CTRL RP11-64D22.1
MBLAC1 ZNF221 UNC45B RPSAP49 PKD2L2 PARN BBS4 SACK1C SNTN IGSF1 EHMT1 ZNF776 TYW1 ATP6V1G1P7 CARM1LP ZNF594 ADPRH WFDC3 FFAR1 ARHGAP42P4 RP11-111H13.1 C8orf74 CTD-2568A17.1 PYHIN1 RAX2
TEX11 PROX2 GDPD4 MOV10L1 TOP3A NOXO1 RP11-69L16.5 DRC5 RGR ZNF587B DDX19B USP29 TSACC TBX4 PCDHGA5 OSBPL7 SLC35A4 PDILT FAM9C SNX32 BMS1P17 HMGB1P8 RP11-346I3.2 ZNF263 ITPR3
ALG12 TM4SF20 MTRNR2L5 GLRXP3 RP5-961K14.2 RP11-364B6.2 KLF2P4 RP11-29H23.5 DIO2 MTRNR2L2 FUT2BP EPS15P1 IL20RB RP11-1016B18.1 LGSN PANO1 SPIDR FAM74A4 DFFB VRTN CTD-3035D6.1 HSD17B7P2 GVQW1 GPR63 ZNF286B
CD300LD ANXA13 C1orf167 SDR42E1 RPS12P20 FBXW12 GPX2 ACSF3 ZPBP2 RBM41 ART4 CES3 CD79A ZNF658 DNAAF10 RP11-308D16.2 WFDC11 DYM PRICKLE3 CH17-224D4.1 CYP17A1 TEKT2 RGSL1 WDR72 REV1
ZNF134 COL20A1 NPAP1P2 TARM1 DMBX1 ZNF630 BUB3 XX-CR54.1 ZNF790 PDE7B STK3 TPTE2P2 IGHV3-33 RP11-694O4.1 AGK ANKAR VWC2 UGT8 NR1I3 A1CF FBXL9P TTC16 SLC22A25 RP11-333E13.4 GTPBP8
NOS2P3 ZNF552 UFL1 UGT2A1 WASHC2EP NEXMIF CBR4 CTD-2179L22.1 CLK4 TPRXL VPS13D DPY19L1P1 AL049794.1 SMIM31 RP11-234A1.1 RP11-293I14.2 CPN2 SLC6A14 CALHM5 TADA2A DACH2 DPH2 AF011889.5 DNAL4 NBPF14
ZNF101 ZNF518A PRSS40A RHBDD1 THAP11 P2RY8 CH17-60O17.11 IGHVII-44-2D DMGDH SLC28A2 ACADL SLC52A3 CABP1 BTN3A2 RP11-17M15.2 GRM3 GIGYF2 PARP8 SNX21 CCDC13 APOBEC3F SPMIP5 RP11-77H9.1 RIPPLY3 CNBD2

Transcription factor: ZNF460 (zinc finger protein 460)
